Trichoderma virens: curated Gene Ontology annotations
Source: UniProt-GOA
Evidence codes: EXP inferred from experiment; ISS sequence or structural similarity

carbamoyl-phosphate synthase (glutamine-hydrolyzing) activity (molecular function, GO:0004088)
- cpa1 (Carbamoyl phosphate synthase arginine-specific small chain): enables, ISS

exo-1,4-beta-D-glucosaminidase activity (molecular function, GO:0052761)
- gls1 (Exo-beta-D-glucosaminidase): enables, ISS

glutaminase activity (molecular function, GO:0004359)
- cpa1: enables, ISS

hydrolase activity, hydrolyzing O-glycosyl compounds (molecular function, GO:0004553)
- gls1: enables, ISS

polysaccharide catabolic process (biological process, GO:0000272)
- gls1: involved in, ISS

extracellular region (cellular component, GO:0005576)
- Sm1 (Eliciting plant response-like protein 1): located in, EXP PMID:20233605; located in, EXP PMID:18487198; located in, EXP PMID:16903350
- gls1: located in, ISS

mitochondrial matrix (cellular component, GO:0005759)
- cpa1: located in, ISS
